Organism: Xenopus tropicalis
Source: Xenbase phenotype annotations

Genes whose perturbation gives this phenotype (1):
- traf7 (TNF receptor associated factor 7): morpholino injection PMID:37043537; CRISPR PMID:37043537

Phenotype: increased size of the pronephric kidney
An increase in the size of the pronephric kidney.
Identifier: XPO:0129589
Synonyms: enlarged pronephric kidney
